# HIGH ALTITUDE ADAPTATION

Organism: Homo sapiens
Source: Enrichr library GWAS Catalog 2025
Set type: genes mapped to variants associated with a trait
Resource: https://www.ebi.ac.uk/gwas

Genes (9):
- ADH7 (alcohol dehydrogenase 7 (class IV), mu or sigma polypeptide)
- EGLN1 (egl-9 family hypoxia inducible factor 1)
- EPAS1 (endothelial PAS domain protein 1)
- FGF10 (fibroblast growth factor 10)
- HCAR2 (hydroxycarboxylic acid receptor 2)
- HLA-DQB1 (major histocompatibility complex, class II, DQ beta 1)
- MTHFR (methylenetetrahydrofolate reductase)
- NEK7 (NIMA related kinase 7)
- RAP1A (RAP1A, member of RAS oncogene family)
